Gene set: YKG1
Species: Homo sapiens
Database: Harmonizome dataset CCLE Cell Line Gene Expression Profiles
Description: A immortal human brain-derived cell line cell that has the characteristics: Human cell line derived from glioblastoma. TKG0453(Deposited from Tohoku Univ.). (Cell Line Ontology, CLO_0050640)
Set type: cell line
Association: gene-cell line associations by differential expression of gene across cell lines
Measurement: gene expression by microarray

High expression (197):
LAIR2 MAGI2 TM4SF18 CNIH3 CDKN2B-AS1 MDGA1 COL4A5 ZPLD1 OTX1 LOC100507530 RFTN2 RGS2 ITGA8 RTL5 CLEC2B ARHGAP36 COL4A6 ATP2B1 KCTD4 COPS8 DRAXIN ETV1 PIEZO2 TCF12 STC1
MIR9-2HG IL17RD KCNQ5 SIM2 PON2 DRD1 NETO2 LHCGR GSAP LAMP2 HPGD FOXG1 COL21A1 BMERB1 ABCA8 DNM3 SPDYE1 RNF112 ADD3 SNX13 EN1 PHC2 HOXB2 EID1 CLEC1A
TMEM100 EXTL3 B3GALNT1 LRRC17 CNPY4 THAP2 COL13A1 KANK4 NDP C7orf25 TDO2 IGDCC4 SALL1 SOBP HOXB3 ZCCHC24 LINC01551 SRR SLC14A1 PEG10 VGLL4 PTPRA PIP4P2 PDK4 ZNF471
HTR2A GALR1 GOLIM4 PCDHB9 IP6K2 ZEB1 POU3F2 HSD17B3 F2RL1 SLC39A12 BEAN1 GASK1B CRTAP NME5 PCSK1 ZNF226 MMP16 GRIN2A SAT2 MAFB TANC1 SCARA3 TMEM255A CHM RRAGB
PCDHB16 FAM131B LINC01549 CSMD2 CFAP299 TSIX BBS9 CROT PHF14 RHOBTB3 HS3ST3B1 RHOJ GPM6A COL6A3 NFIX F13A1 NDN GPR15 CRTAM ACAD8 MIR31HG SPHAR EPN2 FAM135B KIAA0825
DENND6A RCN2 NDST3 KCNE4 ABCA6 REXO6P ZNF385D SYTL5 CD276 SHISA4 SMIM3 TAOK1 BTBD9 FGD5-AS1 FRRS1L PCDHB7 SNED1 C7 LMBR1 C16orf89 CHI3L1 PEX12 ZNF112 LYPD1 TAFA2
CLU LRRTM2 HIGD1A RHBDD2 PSMA5 GOLM2 SLC35A5 ZNF117 CA11 LMO3 ANGPT2 LOC100507557 ELMO1 TMEM196 TRDC SPRED1 MINDY3 LSAMP CDKL3 TRIL NAP1L5 FTO KLHL9 DPYSL3 PCDHB10
NIM1K BBS2 SRPX FZD8 SYNGR4 FGF5 RAMP3 GALNT11 NAPEPLD NKD1 SPRY2 FBXO38 SPARCL1 AFF4 HTN1 ZNF596 TCTN1 MPDZ PWWP3B DIPK1C KLHL4 DYRK3

Low expression (432):
ZNRD2 LOC100506236 APOBR SLC7A1 CNGA4 NUDT9P1 TBC1D22B EPO BRF1 KPLCE NAT8 FGF17 POU2F2 CPA5 GABRA5 CD79B MRPL49 ZNF408 LOC100506446 OR10C1 SYT5 NKX2-1-AS1 PCNX3 GDI2 KLK9
SLCO1B3 LMOD2 TUT1 CFAP126 TTLL9 PRR29 SIGLEC9 SLIT1 DOCK8-AS1 C19orf47 NPY4R AQP6 MSANTD1 CRYBB2P1 FHIP1A TBX1 AGAP2 FBN3 PEX26 TRABD KMT5C CORIN RASSF7 ATP4A PPFIA1
FREM2 VSIG2 LIMK2 HEYL SNX22 TRMT61A MEG3 PGK2 C11orf86 PCK2 PKDREJ LOC100506571 OLFM4 ADAMTS19 PLAAT2 CES4A CABP1 NCAPH2 CACNA1S TTC7A SPTBN4 POLL MYL7 LRRC3B ADAMTSL2
RRP8 SDK2 TXK TSSK6 MYOG ESRRA TNS4 FRMD7 HCAR1 DENND2C NADSYN1 ESRRB DHCR7 MNMIP1 FAF1 GFRA2 STAC3 MGAT3 SLC5A4 TEKT1 ARHGAP27P1 RBP5 HOATZ B3GNT4 SFRP5
LOC100129476 CECR7 FGFR4 MARCHF3 TPCN2 FRMPD4 RPS3 CPNE7 SSTR5 FGF9 H4C13 ANGPTL8 TEF HGC6.3 HOXC12 TRIM61 TAF10 PRDM10-DT CCDC60 MLN ABTB2 B4GALNT3 FGF8 OR12D2 RCE1
ZNF414 CYP2R1 IL36R ADRA2C HIP1R PTCRA ICOSLG TMIE ROR2 NCR2 SIK1 SLC4A9 ADRA1A CATSPERE ADCY4 ZNF219 CRYBB3 PNLIPRP2 NOA1 ZFY-AS1 MRPL21 CARD9 DAAM1 TSPOAP1 RTEL1
PPP1R2C CBLC IGHV3-7 SLC7A5 LINC00482 TP73 IGLV3-10 RPTN CDHR5 TEDC1 GABRB3 MUS81 S1PR2 KCNA7 PGAP2 CNTD1 SNORD114-3 LPAR3 RPS6KA4 LOC100507654 DDX43 NPC1L1 IGLON5 CDX2 HBD
CSF2 DDX51 AOC4P ALX4 ACTA1 CPLX2 SPINK7 TNFSF14 EMX1 CELF3 LRRC56 GALNT9 ALAS2 SAMD10 PTGDR2 METAP1 CEMP1 TMEM223 NFAM1 ADAD2 DBH-AS1 CARMIL3 GFI1 PROZ BEST1
TFAP2B CASP5 HTRA3 TGM1 CASR ADAMTS8 RERGL CCDC27 SACS-AS1 DNAAF8 F7 UCK2 TBL3 LOC100652768 TRMT44 SHISA7 PGGHG TEX30 SHCBP1L FAU IGSF9B PLAAT5 BMP8A SIX2 SLC17A2
SLC25A47 RAX2 SEMA7A AXDND1 YJEFN3 ARSF GLS2 TAAR5 MIXL1 C7orf33 LOC286083 CNKSR1 NECTIN1 PLD4 CARD14 NR5A1 ZAP70 OSGIN1 SPAG5-AS1 HCK SNHG8 SRCAP OGFOD2 TOMM22 UBXN1
PDE11A TIMM9 LTO1 ESPN PCDH1 ABLIM2 BATF GTPBP1 LINC00466 LINC02878 GUCD1 SERPINB13 PMAIP1 SIRAL2 DGCR5 IFNA8 PHF24 ALPL PICK1 CACNA1I SPOCK2 HGD MMP7 ARHGAP10 GREB1L
NPHS1 FCRL2 DCDC2B ASCL1 PRDM14 FAM181B CALML6 HBQ1 RD3 DAW1 MRTFA KRT19P2 HLA-DMB RIMS4 ZNF581 TNFRSF11A SLC28A1 TMEM108 ITPK1 FAM110D NFATC4 ADAM5 KAT5 SIGLEC11 SNCG
NRCAM KCNH4 DNTT EIF3D MYO7A LHB TLR9 IL16 GFAP LOC100507506 SFTPD ATF7IP2 RBM46 NR2E3 BRMS1 PCDHA10 CPSF7 CYP2J2 CTRB2 STAG2 ATAD3B ASPDH TRAJ28 SNORD104 PAXX
SAMD3 YDJC LOC389906 ANKRD13D SLC13A2 CD72 MUC3A NHLH1 KNDC1 IQCF5 CCL28 GIMAP1 TPSG1 CHRNB2 PTER TUBBP5 LGI4 ZNF865 ABCC1 HID1 CCDC63 IL20RA SP6 FATE1 TEX19
SULT1A2 RHEX FAM167B ADAMTS16 PRX LOC401317 OPRD1 OTUD7A C8A PPP6R3 RASIP1 GPR87 ANKRD40CL MGC15705 CD8B KAZALD1 ABCC6 CDKN2C NEXMIF GJC2 RBM19 TNFRSF10C SNHG7 GRK6 GBP4
LARP1B TP53AIP1 N4BP2L2-IT2 RTL10 COMMD1 ADAM30 DPP10 PLEKHA7 SPATA3 MB ALDH9A1 SMTNL2 PABPC4 OR2F2 LOC574538 ADRA1B AKR1C4 SRP72 TRPV5 MTTP PITX3 NOL10 SELENOO RGS16 PDCL2
HNF1A ATL3 CLEC4C STK40 SUN3 MTUS2 TMEM176B LDHC CHRDL1 UVRAG SMOC2 ASB2 NRK CDH22 MRO SNHG1 RAD21L1 TAF7L PGLYRP2 NEUROG2 PVT1 ZNF598 PUSL1 LRRC8D RNF31
ARFGAP2 FLJ45513 RPS6KB2 CRHR1 RELA TASOR2 SGCG
